oocyte maturation
Macaca mulatta, Gene Ontology annotations

A developmental process, independent of morphogenetic (shape) change, that is required for an oocyte to attain its fully functional state. Oocyte maturation commences after reinitiation of meiosis commonly starting with germinal vesicle breakdown, and continues up to the second meiotic arrest prior to fertilization.

Identifier: GO:0001556
Parent terms: is a developmental process involved in reproduction; is a cell maturation; part of oocyte development
Child terms with annotated genes: meiotic cell cycle process involved in oocyte maturation (5)
Aspect: biological process
Evidence codes: IBA biological aspect of ancestor; IEA electronic annotation

Genes annotated directly (3):
- PABPC1L (poly(A) binding protein cytoplasmic 1 like): involved in, IBA; IEA
- ZAR1 (zygote arrest 1): involved in, IBA
- ZAR1L (zygote arrest 1 like): involved in, IBA; IEA

Genes annotated directly: involved in, IEA (5):
MOS, PABPC4L, RAB24, WASHC5, YTHDF2

Further genes annotated to more specific terms (5):
EDNRA LSM14B EDN1 NPR2 NPPC
